Organism: Homo sapiens
Source: CellMarker 2.0
Tissue: Undefined
Condition: normal

Marker genes (5):
- GEM (GTP binding protein overexpressed in skeletal muscle): experiment (PMID 31209336)
- IL-17RB: experiment (PMID 31209336)
- IL-2RA: experiment (PMID 31209336)
- TIGIT (T cell immunoreceptor with Ig and ITIM domains): experiment (PMID 31209336)
- TNFRSF4 (TNF receptor superfamily member 4): experiment (PMID 31209336)

Cell type: T helper 2(Th2) cell, Undefined
Cell Ontology: CL:0000546
Papers: A cellular census of human lungs identifies novel cell states in health and in asthma. Nature medicine 2019 (PMID 31209336)
